GLIS3 (GLIS family zinc finger 3)
Homo sapiens, ChEA3 tissue library, endocrine glands

Content: genes co-expressed with the factor in samples of this tissue

Co-expressed genes (299):
SLC4A4, SETBP1, BCL2, ZFYVE9, WDR72, SH3RF1, CDON, NR3C2, SASH1, RABGAP1, RAPH1, BMP8B, USP54, SLC5A3, DOCK1, PFKFB2, ABTB3, LRP2, ADGRA3, SLC1A1, HECTD4, LRP1B, ZNF148, ELMO1, SETX,
RAPGEF2, SPEN, STXBP5L, FER, RYR2, ATXN1, CTAGE4, CRYBG3, RANBP2, IPCEF1, ARHGAP6, PRKX, ZMAT4, KLHL8, TRMT9B, PTPRJ, FHDC1, SCUBE3, GFPT1, PRTG, TNFRSF11B, SLC20A2, ARHGEF34P, TSHZ3, ARAP2,
CAPN7, DIO2, HOMER1, RNF169, NEBL, SLC26A4, SYNE2, RP11-529A4.4, IGSF9B, PJA2, ARID1B, CREB3L2, VPS13D, PRDM11, ZNF804B, FAT4, NFXL1, FCGBP, TEX47, PALS1, MYO9A, RALGAPA2, CDC14B, CELSR1, DNAH6,
SBF1, CDR2, MAP3K4, NF1, TSHR, HYOU1, BMP8A, ALMS1, CCDC85A, PUM2, ITPR1, EPB41L5, LRP8, MAGI1, NPHP4, SPTLC3, DPY19L2P1, DMXL1, PLA2R1, TPO, FGD6, PIK3R4, SETD3, WWOX, GTF3C1,
GOLGA4, DGKI, AHCYL2, AFF1, NR3C1, NR1D2, LRIG1, CSGALNACT1, ARHGEF5, MAP3K2, HP1BP3, MON2, MATN2, OXCT2, HIVEP2, TASOR2, IRS1, TRAPPC10, BLTP1, CDK13, AC009237.17, AC009238.7, ZNF740, KLF13, C3orf52,
CTD-2182N23.1, GRHL2, CHD6, HECTD1, SSR1P1, ITPRID2, FBXL3, CTNND1, ATP8B1, IYD, DDX31, CEP128, MED13L, MDN1, RP11-73M18.11, DNAH7, TCF20, SORBS2, USP34, CMTM4, ZNF507, FOXE1, BMPR1A, NUP98, PTPN21,
ID4, RP11-528A10.2, AC007000.10, DOCK5, SPECC1L, PRKCI, TULP4, ADD3, KMT2A, RP11-476C8.2, PRMT3, PLCH1, ANKRD27, SMAD4, SNTB2, CABIN1, PRDM16, BCL2L11, NIPBL, BIRC6, CDH16, AP000769.1, PLEKHH1, ELOA3P, GTF2I,
SLC26A7, LIPG, ULK4, CD24, BICRAL, WSCD2, CLN5, RP11-482L11.1, NMNAT1P1, DIDO1, SIK3, IRS4, UTRN, CYP51A1P3, FAM167A, MYO5C, CUX1, SLA, TMTC2, ARHGAP31, MTR, STARD13, GARIN6, SORT1, CELSR2,
CDKL2, COL23A1, SNED1, SIPA1L3, HERC1, CREBBP, CALR, HUWE1, AAK1, GOLGB1, KATNIP, CYTH3, KDM1B, ATP8A1, GLI3, POLI, DDX10P1, RP11-1J11.1, DTNB, PRDM2, HOMER2, LPCAT2, EIF2AK3, RELL1, DNAJC3,
RALGAPB, SACK1B, EIF4G3, ALDH18A1, MATR3, TG, UBE3A, PTPN13, ZNF214, TRIM2, LRP6, PRAG1, SPAG9, SP1, MTCH1, PATJ, KIF13A, PIK3C2A, CLIP4, PPP6R3, KMT2C, PRKCQ, RPL17P17, SCAF8, HIRA,
KDM4C, OCA2, PKHD1L1, TRRAP, SCAF11, SMAD9, CFAP43, ITSN2, CEP70, GCSAM, RP11-124L9.2, PAX8, ISM1, B4GALNT2, SLC44A1, PDE10A, KDM4B, ATOH8, LCLAT1, ZNF782, MARF1, SPG11, APBB2, USP9X, EIF4B,
SEMA3D, TRIB1, EPHA3, GLUL, SACK1F, ENPP1, SZT2, LRGUK, RP11-1007J8.1, MECP2, KIAA1671, SETD2, ATP9A, ADGRL2, SP4, MAML2, NFIA, PIK3CB, PTP4A2, CDK14, CCNI, GPR107, CRY2, LIG3
